amyotrophic lateral sclerosis pathway
Mus musculus, Rat Genome Database Pathway Ontology annotations

A late onset, mostly sporadic neurodegenerative disease characterized by the loss of motor neurons in the brain stem and spinal cord. Various pathways are thought to be deregulated and contribute to the condition; among them calcium and/or zinc homeostasis, apoptosis, Cdk5 and calcineurin dependent processes, and in the case of the more rare, genetically inherited form of the disease, mutations in the cytosolic Cu, Zn superoxide dismutase (SOD1) and the subsequent changes in the processes that involve SOD1.

Identifier: PW:0000016
Synonyms: ALS pathway; amyotrophic lateral sclerosis disease pathway
Parent terms: is a neurodegenerative pathway
Evidence codes: IDA direct assay; IEA electronic annotation

Genes annotated directly (1):
- Sod1 (superoxide dismutase 1, soluble): IDA PMID:16583367; IEA from KEGG

Genes annotated directly: IEA from KEGG (55):
- Map2k6 (mitogen-activated protein kinase kinase 6)
- Bcl2 (B cell leukemia/lymphoma 2)
- Grin1 (glutamate receptor, ionotropic, NMDA1 (zeta 1))
- Tomm40l (translocase of outer mitochondrial membrane 40-like)
- Map2k3 (mitogen-activated protein kinase kinase 3)
- Tnfrsf1b (tumor necrosis factor receptor superfamily, member 1b)
- Mapk12 (mitogen-activated protein kinase 12)
- Gpx1 (glutathione peroxidase 1)
- Tnf (tumor necrosis factor)
- Mapk11 (mitogen-activated protein kinase 11)
- Gm10053 (predicted gene 10053)
- Prph (peripherin)
- Nefl (neurofilament, light polypeptide)
- Derl1 (Der1-like domain family, member 1)
- Casp12 (caspase 12)
- Grin2a (glutamate receptor, ionotropic, NMDA2A (epsilon 1))
- Daxx (Fas death domain-associated protein)
- Mapk13 (mitogen-activated protein kinase 13)
- Apaf1 (apoptotic peptidase activating factor 1)
- Rab5a (RAB5A, member RAS oncogene family)
- Map3k5 (mitogen-activated protein kinase kinase kinase 5)
- Bcl2l1 (BCL2-like 1)
- Casp1 (caspase 1)
- Trp53 (transformation related protein 53)
- Nefm (neurofilament, medium polypeptide)
- Tnfrsf1a (tumor necrosis factor receptor superfamily, member 1a)
- Cat (catalase)
- Cyct (cytochrome c, testis)
- Als2 (alsin Rho guanine nucleotide exchange factor)
- Grin2b (glutamate receptor, ionotropic, NMDA2B (epsilon 2))
- Nefh (neurofilament, heavy polypeptide)
- Bid (BH3 interacting domain death agonist)
- Ppp3r2 (protein phosphatase 3, regulatory subunit B, alpha isoform (calcineurin B, type II))
- Prph2 (peripherin 2)
- Gria1 (glutamate receptor, ionotropic, AMPA1 (alpha 1))
- Rac1 (Rac family small GTPase 1)
- Bax (BCL2-associated X protein)
- Ppp3cb (protein phosphatase 3, catalytic subunit, beta isoform)
- Chp1 (calcineurin-like EF hand protein 1)
- Gria2 (glutamate receptor, ionotropic, AMPA2 (alpha 2))
- Chp2 (calcineurin-like EF hand protein 2)
- Casp9 (caspase 9)
- Grin2c (glutamate receptor, ionotropic, NMDA2C (epsilon 3))
- Mapk14 (mitogen-activated protein kinase 14)
- Tomm40 (translocase of outer mitochondrial membrane 40)
- Bad (BCL2-associated agonist of cell death)
- Ppp3ca (protein phosphatase 3, catalytic subunit, alpha isoform)
- Casp3 (caspase 3)
- Slc1a2 (solute carrier family 1 (glial high affinity glutamate transporter), member 2)
- Ppp3cc (protein phosphatase 3, catalytic subunit, gamma isoform)
- Nos1 (nitric oxide synthase 1, neuronal)
- Cycs (cytochrome c, somatic)
- Grin2d (glutamate receptor, ionotropic, NMDA2D (epsilon 4))
- Ccs (copper chaperone for superoxide dismutase)
- Ppp3r1 (protein phosphatase 3, regulatory subunit B, alpha isoform (calcineurin B, type I))
